Organism: Xenopus tropicalis
Source: Gene Ontology annotations
Aspect: biological process
Evidence codes: IBA biological aspect of ancestor; ISS sequence or structural similarity

Genes annotated directly (3):
- tirap (toll-interleukin 1 receptor (TIR) domain containing adaptor protein): involved in, IBA
- LOC100491693 (uncharacterized LOC100491693): involved in, IBA
- frmd8 (FERM domain containing 8): acts upstream of or within, ISS

GO term: positive regulation of tumor necrosis factor production
Any process that activates or increases the frequency, rate or extent of tumor necrosis factor production.
Identifier: GO:0032760
Synonyms: positive regulation of TNF production; positive regulation of TNF-alpha production; positive regulation of tumor necrosis factor-alpha production; up regulation of tumor necrosis factor production; up-regulation of tumor necrosis factor production; upregulation of tumor necrosis factor production
Parent terms: is a regulation of tumor necrosis factor production; is a positive regulation of tumor necrosis factor superfamily cytokine production
Regulates: positively regulates tumor necrosis factor production
